Organism: Homo sapiens
Source: Enrichr library Rare Diseases AutoRIF ARCHS4 Predictions
Set type: genes associated with a disease
Resource: https://amp.pharm.mssm.edu/geneshot/

Genes (200):
IMPDH2 KIF23 RCC1 CENPN HNRNPAB TTF2 LIG1 DEPDC1 MCM4 SHCBP1 ANAPC1 LMNB1 SSRP1 BLM ALYREF KIF14 GINS1 CIP2A CCNF LRPPRC MCM2 PAICS SRSF1 PTBP1 CDCA8
TOPBP1 GART RAD54L NUP153 CAD ILF3 XRCC6 CDC25C BUB1B E2F1 HASPIN CDC20 DSCC1 MSH2 RAD51AP1 POLA1 NDC1 LDHB TOP2A IARS1 RFWD3 KIF20B CDK2 XPO1 GMNN
MRPL37 HNRNPU ESPL1 CDC6 CLSPN FEN1 CCNB1 SF3B3 RFC3 ILF2 HEATR1 CCT7 CCT4 NCAPD3 ORC1 G3BP1 RACGAP1 CCT5 CHAF1A RRM2 EIF3B ECT2 ZWINT NAA50 MASTL
DTL KPNB1 BUB1 CDC25A NPM1 ERCC6L PARP1 KIF15 FBXO5 DHX9 KIFC1 TYMS NUSAP1 SERBP1 IPO5 CENPU STIP1 ABCE1 TPX2 CCT6A NCAPH XRCC5 NCAPD2 NUP205 NOLC1
PRKDC TRIP13 RANBP1 SUPT16H DHFR POLE RFC5 INCENP CDT1 HSPD1 SMC1A MAD2L1 CTPS1 UHRF1 DDX11 MCM5 PLK4 PFAS TIMELESS ATAD2 ASPM HNRNPF PCNA BRCA1 NCAPG2
AURKB NUP188 PPM1G RRM1 HNRNPC SPAG5 KIF22 RUVBL1 RCC2 NEMP1 NCAPG KIF4A SKA3 SNRPB CCNA2 RRP1B CCNB2 DARS2 CCT8 CSE1L PRC1 TMPO SMC4 CDCA7 TCF19
POLD1 CDCA5 GINS2 MKI67 TSR1 MELK PPIA DKC1 MYBL2 TK1 UNG NUP155 BIRC5 WDHD1 HJURP FOXM1 SMC2 DEK KIF11 CDCA2 AHCY VRK1 CCT3 LMNB2 KIF20A
SYNCRIP NONO C1QBP PLK1 RFC4 DDX21 TICRR PKMYT1 MCM3 RAN MCM7 CDC45 EXO1 MTHFD1 TARS1 MCM10 STIL TTK PA2G4 KIF2C RUMY4 ARHGAP11A FANCI NUF2 SAE1

Set: Xeroderma pigmentosum
